hereditary spherocytosis type 2
Homo sapiens, Alliance of Genome Resources disease annotations

A hereditary spherocytosis that has material basis in an autosomal dominant mutation of the SPTB gene on chromosome 14q23.3.

Identifier: DOID:0110917
Synonyms: HS2; SPH2; Spherocytosis, Type 2
Parent terms: is a autosomal dominant disease; is a hereditary spherocytosis
Evidence codes: IAGP association of genotype and phenotype

Associated genes (1):
- SPTB (spectrin beta, erythrocytic): implicated, IAGP
